GO term: paraxial mesodermal cell differentiation
Species: Danio rerio
Database: Gene Ontology annotations
Description: The process in which a relatively unspecialized cell acquires the specialized features of a paraxial mesoderm cell.
Identifier: GO:0048342
Parent terms: is a mesodermal cell differentiation; part of paraxial mesoderm formation
Child terms with annotated genes: paraxial mesodermal cell fate commitment (1)
Aspect: biological process
Evidence codes: IMP mutant phenotype

Genes annotated directly (1):
- msgn1 (mesogenin 1): acts upstream of or within, IMP PMID:23172917

Further genes annotated to more specific terms (1):
- vsx1 (visual system homeobox 1 homolog, chx10-like)
